# TCGA EYA1 high related genes in BRCA, dataset: 458e6aefa4ad43fd30302388554eae19

Organism: Homo sapiens
Source: Enrichr library Enrichr Users Contributed Lists 2020
Set type: gene lists contributed by users
Resource: https://maayanlab.cloud/Enrichr

Genes (612):
EPHB4, TAS2R46, MRPL58, TPPP, MDM2, STAM, IZUMO4, TMEM263, EIF2B4, HADHA, DCPS, HSD3B2, SLC9A8, CDA, PPIL6, LRRC27, PPP4R1, IL31, CIMAP3, CACNG5, TINAGL1, ARMCX1, DNAJC25-GNG10, DDIT4L, PDCD6,
UBE2K, CORO7, MEF2D, HMGB2, CEND1, IKBKE, NOS3, KRTAP1-5, KBTBD3, LY6G5C, DRC5, HSD17B14, CRACR2A, BRD1, PTCHD4, SSX4, SSX5, DIPK1C, PLOD2, SMPD2, GRK5, ALAS1, PMCHL1, ALS2CL, LARP1,
TRIM62, XPNPEP3, RPN2, SYCP1, ATP6V1D, SEPSECS, FAM53C, GOLGA3, TSSK3, GLCCI1, IGSF21, GRSF1, RPS7, SLC22A1, RBM15B, SPAG8, PLSCR1, MOGAT2, FAM3D, RBBP9, STYXL1, PCBP4, HOXB9, PGA3, TAS2R33,
NORAD, GFER, EIF4E, DMAP1, GKN1, DRAM2, TRIM31, OTOA, SYCP2, OR7C2, ALX3, TCERG1L, CDH12, PRR14L, RAVER2, TXNRD1, SLC25A51, ITGB6, BCL2L13, GPR61, INVS, ZNF451, SLC30A9, SLC22A23, PRSS36,
NOAZFP, NRAP, GRM1, PGA4, KRTAP5-7, DTNB, NPFFR2, PGA5, XPOT, WDR55, SLC5A1, ISY1-RAB43, STK35, METAP1D, AUTS2, NPC2, GATA4, ZSCAN10, ABRAXAS1, ARRDC4, CCL1, STK32B, EIF2S2, SESN1, DHRS4,
DNAJC4, IL4, KCNJ8, ZCCHC4, CYP2C18, PTPN12, MT2A, ABCF2-H2BK1, SSX3, ABCF2, FOXB1, ESRRA, PIP, FYRD1, PCYT1A, WLS, STRADB, OR5C1, PTGS1, GFPT1, TRAPPC4, TAS2R45, SETX, KLK1, SMARCA5,
OR2T8, ROBO3, TTI1, UMODL1, EDC3, FAM163A, PDS5A, RTL5, EBNA1BP2, F8A1, MS4A10, OVGP1, GADD45G, NSUN5, NOCT, CASQ1, CNDP1, OR2T12, DHRS4L1, SLC27A5, SLC25A26, TSPO2, KRTAP1-3, F8A2, PIR,
KLF3, CDR1, RPRM, MOGAT1, NPLOC4, RNF146, ASIC5, BLOC1S6, PLEKHG5, GPRC5B, AP4E1, FMN1, IDH3G, IFT172, GTF2IRD2B, PPAT, ATP1A1, HACD3, TOMM40L, AIFM2, RPTOR, LRRC14B, THBS1, HOXB8, GPX1,
OR7C1, PPP1R3D, GPR35, TFAP2E, CYP2C19, KCNU1, FBXL5, JOSD1, ARHGAP29, ALLC, PPM1M, F8A3, RGS10, SMARCC1, GNRH1, PRMT6, DIMT1, CYREN, NAF1, SFTPB, PIGC, PRSS30P, GJC3, FAM117A, HSPA12A,
RFC1, ST14, FMO4, SLC25A52, CLINT1, SRP68, TMEM218, TMEM248, DGKK, SNHG10, P2RX4, GLRX5, SMIM10L2A, TRIM50, CYP2C9, VSX2, GLO1, BARHL1, PTPN1, VWA5A, CYB561D1, LGALS3BP, ZNF516, SSX2, PARP3,
MPV17, ADNP2, SLC51B, SSX2B, DLG5, HNRNPDL, DENND5A, NFXL1, CPNE9, ZNF212, PODXL, PIK3R6, LIN54, UPRT, OR13J1, NUP54, DUSP10, SSX1, ATP6V1F, SH2D7, NEUROG3, DSN1, NPM2, CCDC196, PRELID3B,
CEP164, TRNP1, RPAP1, TMA16, TAS2R50, RRP9, TEX38, PVR, GATA1, MT1X, B3GALT5, PRUNE2, TAS2R20, WWC1, HES5, BFSP1, SDSL, GNAT2, DPP10, PCGF5, MBL2, SEC24D, EPHA8, NUDT8, CATSPERZ,
SP6, FAXDC2, FAM228A, WARS2, PODXL2, OR52W1, PSMA1, ZSCAN29, CRKL, HAO2, MSLN, OR2A5, TMED2, RBL1, FSHB, AHSA1, TNFRSF25, ATP5PB, ARF5, SEC31A, CCPG1, KLHDC8B, CASD1, DENND2D, ZNFX1,
FBXO25, WDR45B, ATP5MG, FAM185A, KRTAP1-4, TRAPPC12, NPY1R, FGFR3, IPO7, IL17RB, GPR152, TAS2R36, POLE4, WNT11, KLF8, LEKR1, HAND1, DRC2, SMIM10, VPREB3, SH3YL1, DUSP5, RXFP4, OR1B1, AMPD2,
KRTAP5-2, NIPA2, GCC1, GTF2H2C, BRI3BP, STEAP1B, NICN1, ADM2, WDR72, PRTN3, RASSF1, TMED6, ZNF282, ACY1, TNFSF12, EPO, SLC30A5, MAPK10, CABP4, TAS2R43, STMN4, ARMH1, POLR2J3, STEAP1, KLRC4,
OSER1, CCDC12, PSCA, ZNF746, CMC4, DHRS4L2, IRX2, SSX8P, MARCKSL1, ZNF367, RTL6, STAU1, NCOA6, USO1, SOCS2, NSUN5P2, KCNJ14, DDX4, TNFSF12-TNFSF13, OR1C1, PANX2, CERK, CMTM2, TTC12, KLHL8,
NUP50, TMEM60, CLCA1, CNTFR, FAM219B, PMCH, CD24, TAS2R30, IFT46, SIGLEC15, IKBKG, TUBB2B, SSX6P, IL20RB, COL23A1, BUD23, PRSS27, VPS26B, SLC29A1, ZBTB34, UQCC1, THYN1, CFAP58, NSD2, KRTAP5-10,
EFHB, ALG11, PDHA2, AFG2A, SLC12A9, IGSF5, ACP1, KRABD3, KRTAP5-4, ZNF3, BDH1, GAP43, SNX17, CASP2, OR52L2P, HSD3B1, FSIP1, OR2T33, COL6A4P1, SPINK2, APOD, OR52L1, HAUS7, SMIM29, ISY1,
SLC26A8, AAMP, NANOS3, CEPT1, LRRC39, IP6K2, SMIM10L2B, ANKHD1-EIF4EBP3, HNF4G, OLIG3, ALG12, INPP5A, CENPU, NPTXR, ANKK1, SCRN1, DLEC1, OPTC, GTF2H2, SSX4B, LEFTY1, NCOA3, SLC47A2, YIPF5, ATP5MGL,
ADRB1, ARHGAP11A, KRTAP1-1, KRTAP5-8, ANKHD1, LAP3, HINFP, ACAA1, SPECC1L, ARMC2, ATP1A4, CEP78, FAM114A1, RWDD1, FCER2, SSX9P, ARL11, ARL6IP5, RP1L1, METTL3, DPEP1, PARP11, SLC26A11, PIM3, BAIAP2L1,
MTPAP, SLC25A25, MOCS1, POLR2J, HELZ2, TEX14, AKAIN1, PRR29, CYP46A1, BCL7B, KCNIP3, FITM1, ADCK1, PMCHL2, SPA17, FKBP2, SLC13A3, DNAJB3P, GJB1, ANP32E, KLRC1, IL36R, NXPH2, LIN9, UBA6,
GTF2IRD2, CD300LD, OR56B1, RHBDD2, UGCG, TTC23L, PITPNM1, SRP72, IFNE, PBDC1, EPS15L1, RGMB, PHC2, SLC22A4, C1QL2, TMEM235, DPM1, DCST2, TAS2R19, SEC24A, PRRC1, ABCB7, ABI3BP, PIK3CA, PIP5K1A,
GTF2H2C_2, CCDC71L, NRSN1, SRPK3, SCGN, RNF4, CYB561A3, POLR2J2, TUBGCP4, GZF1, COPB1, MASTL, MADCAM1, FIG4, HCN1, CSPG5, ADH5, STK26, STIMATE, NR1I2, DNAJC25, ERH, YWHAZ, CFP, GALK2,
ZNF691, TMPRSS5, STK3, TREX2, IRX3, SLC47A1, ITCH, ATP6V0E2, BABAM2, SSX7, FAM178B, PEA15, BTBD1, TAS2R31, PTPN6, COL6A4P2, AIRE, TUSC2, ZMIZ2, RBM12, MYL1, SMIM14, BAP1, ABLIM3, FZD8,
C2CD2L, GPR156, ADI1, IQCJ, TMED7-TICAM2, TEX264, CORO6, FES, AGFG2, VMA22, TMED7, NPPB
